# alcohol oxidase activity

Organism: Mus musculus
Source: Gene Ontology annotations
Aspect: molecular function
Evidence codes: IEA electronic annotation

Catalysis of the reaction: a primary alcohol + O2 = an aldehyde + H2O2.

Genes annotated directly (1):
- Hao1 (hydroxyacid oxidase 1, liver): enables, IEA

Identifier: GO:0047639
Parent terms: is a oxidoreductase activity, acting on the CH-OH group of donors, oxygen as acceptor
